Organism: Saccharomyces cerevisiae S288C
Source: Saccharomyces Genome Database phenotype annotations

Genes whose perturbation gives this phenotype (10):
- RFC2 (replication factor C subunit 2): conditional, classical genetics, permissive temperature (25°C), partially elongated spindles observed in synchronized cells released into HU at permissive or elevat PMID:9671499
- ASE1 (Ase1p): overexpression, classical genetics, partially elongated spindles (42% compared to 11% in wt) and abnormal kinetochore distribution PMID:19023403
- DAM1 (Dam1p): unspecified, classical genetics, partially elongated spindles and some separated kinetochore clusters PMID:19023403
- ASK1 (Ask1p): conditional, classical genetics, permissive temperature (25°C), partially elongated spindles (38% compared to 7% in wt) and abnormal kinetochore distribution PMID:19023403
- MIF2 (Mif2p): conditional, classical genetics, elevated temperature (35°C) | alpha-factor block release, spindle extension occurs in HU-treated cells after release from G1 phase; Esh- phenotype PMID:8408221
- ISC1 (inositol phosphosphingolipid phospholipase): null, classical genetics, spindle elongation does not occur in the hydroxyurea treated null mutant, while spindles do elongate PMID:32205408
- BUB1 (protein kinase BUB1): null, classical genetics, spindle elongation does not occur in the hydroxyurea treated null mutant, while spindles do elongate PMID:32205408
- CIN8 (kinesin motor protein CIN8): overexpression, classical genetics, partially elongated spindles and abnormal kinetochore distribution PMID:19023403
- TOF1 (Tof1p): null, classical genetics, spindle elongation in HU PMID:11156979
- CDC55 (protein phosphatase 2A regulatory subunit CDC55): reduction of function, classical genetics, alpha factor block release, accelerated spindle elongation in cells treated with HU to slow cell cycle progression; long spindle PMID:32591482

Phenotype: spindle morphology: abnormal (hydroxyurea)
Parent terms: is a spindle morphology: abnormal
